Organism: Homo sapiens
Source: miEAA, KEGG mature (part 2 of 2)

microRNAs, continued:
hsa-miR-143-3p, hsa-let-7d-5p, hsa-miR-548bb-3p, hsa-miR-518e-5p, hsa-miR-4726-3p, hsa-miR-3908, hsa-miR-1301-3p, hsa-miR-6782-5p, hsa-miR-5685, hsa-miR-1301-5p, hsa-miR-4738-5p, hsa-miR-6857-3p, hsa-miR-298, hsa-miR-513b-3p, hsa-miR-769-5p, hsa-miR-214-3p, hsa-miR-6072, hsa-miR-6800-3p, hsa-miR-3155b, hsa-miR-6876-5p, hsa-miR-132-5p, hsa-miR-147a, hsa-miR-660-5p, hsa-miR-7109-5p, hsa-miR-1272,
hsa-miR-4299, hsa-miR-8078, hsa-miR-6848-5p, hsa-miR-501-3p, hsa-miR-3127-3p, hsa-miR-32-5p, hsa-miR-4760-3p, hsa-miR-548az-3p, hsa-miR-154-3p, hsa-miR-4290, hsa-miR-2054, hsa-miR-5189-5p, hsa-miR-495-3p, hsa-miR-4716-3p, hsa-miR-6735-3p, hsa-miR-6808-3p, hsa-miR-125b-2-3p, hsa-miR-7846-3p, hsa-miR-873-3p, hsa-miR-2276-3p, hsa-miR-3144-5p, hsa-miR-6836-5p, hsa-miR-4273, hsa-miR-3136-5p, hsa-miR-155-3p,
hsa-miR-6894-3p, hsa-miR-1827, hsa-miR-4756-5p, hsa-miR-5691, hsa-miR-8076, hsa-miR-559, hsa-miR-6515-5p, hsa-miR-1207-5p, hsa-miR-1302, hsa-miR-126-3p, hsa-miR-4662a-3p, hsa-miR-16-2-3p, hsa-miR-4659b-5p, hsa-miR-5580-3p, hsa-miR-6504-5p, hsa-miR-657, hsa-miR-3130-5p, hsa-miR-4753-5p, hsa-miR-550a-3-5p, hsa-miR-4508, hsa-miR-340-5p, hsa-miR-3684, hsa-miR-6745, hsa-miR-7152-5p, hsa-miR-548c-5p,
hsa-miR-5696, hsa-miR-200b-3p, hsa-miR-6738-3p, hsa-miR-4429, hsa-miR-505-3p, hsa-miR-7851-3p, hsa-miR-3187-3p, hsa-miR-6872-5p, hsa-miR-16-5p, hsa-miR-6841-5p, hsa-miR-1297, hsa-miR-502-5p, hsa-miR-3120-3p, hsa-miR-3941, hsa-miR-6777-3p, hsa-miR-6853-3p, hsa-miR-7110-3p, hsa-miR-193a-5p, hsa-miR-4746-3p, hsa-miR-1245b-3p, hsa-miR-4782-5p, hsa-miR-623, hsa-miR-6870-3p, hsa-miR-6786-5p, hsa-miR-520a-3p,
hsa-miR-6864-5p, hsa-miR-548as-5p, hsa-miR-6895-3p, hsa-miR-4744, hsa-miR-3074-5p, hsa-miR-4650-5p, hsa-miR-105-5p, hsa-miR-4646-5p, hsa-miR-5187-3p, hsa-miR-6803-3p, hsa-miR-4448, hsa-miR-4316, hsa-miR-1185-5p, hsa-miR-548an, hsa-miR-25-3p, hsa-miR-3180, hsa-miR-6874-3p, hsa-miR-200c-3p, hsa-miR-495-5p, hsa-miR-373-5p, hsa-miR-6787-3p, hsa-miR-571, hsa-miR-4251, hsa-miR-6890-5p, hsa-miR-6873-3p,
hsa-miR-6781-3p, hsa-miR-940, hsa-miR-7162-5p, hsa-miR-6749-3p, hsa-miR-424-5p, hsa-miR-516b-3p, hsa-miR-4747-5p, hsa-miR-767-3p, hsa-miR-4801, hsa-miR-31-3p, hsa-miR-4499, hsa-miR-380-3p, hsa-miR-4435, hsa-miR-4758-5p, hsa-miR-606, hsa-miR-132-3p, hsa-miR-4677-5p, hsa-miR-153-3p, hsa-miR-1185-1-3p, hsa-miR-451b, hsa-miR-1278, hsa-miR-339-5p, hsa-miR-676-5p, hsa-miR-4517, hsa-miR-6815-5p,
hsa-miR-3620-3p, hsa-miR-378a-5p, hsa-miR-138-5p, hsa-miR-5581-3p, hsa-miR-4741, hsa-miR-196b-3p, hsa-miR-939-5p, hsa-miR-4670-3p, hsa-miR-4269, hsa-miR-223-5p, hsa-miR-3176, hsa-miR-31-5p, hsa-miR-1587, hsa-miR-3166, hsa-miR-3137, hsa-miR-2110, hsa-miR-1296-5p, hsa-miR-27b-5p, hsa-miR-6811-3p, hsa-miR-6763-3p, hsa-miR-301b-3p, hsa-miR-4771, hsa-miR-6800-5p, hsa-miR-3135a, hsa-miR-7856-5p,
hsa-miR-6734-5p, hsa-miR-4704-3p, hsa-miR-181c-3p, hsa-miR-487b-5p, hsa-miR-92b-3p, hsa-miR-3936, hsa-miR-1262, hsa-miR-4675, hsa-miR-4680-3p, hsa-miR-6511b-5p, hsa-miR-4265, hsa-miR-6511b-3p, hsa-miR-20b-3p, hsa-miR-518a-3p, hsa-miR-5008-3p, hsa-miR-4752, hsa-miR-3913-3p, hsa-miR-6716-5p, hsa-miR-4699-3p, hsa-miR-3171, hsa-miR-3617-5p, hsa-miR-4632-3p, hsa-miR-7156-5p, hsa-miR-216a-5p, hsa-miR-92a-2-5p,
hsa-miR-130b-5p, hsa-miR-1243, hsa-miR-3666, hsa-miR-8061, hsa-miR-511-3p, hsa-miR-106a-3p, hsa-miR-1271-3p, hsa-miR-378i, hsa-miR-1537-5p, hsa-miR-6743-5p, hsa-miR-148b-3p, hsa-miR-4428, hsa-miR-5787, hsa-miR-3691-3p, hsa-miR-3156-5p, hsa-miR-6760-5p, hsa-miR-4268, hsa-miR-548j-5p, hsa-miR-4474-5p, hsa-miR-4503, hsa-miR-519b-3p, hsa-miR-650, hsa-miR-1287-5p, hsa-miR-579-3p, hsa-miR-3622a-3p,
hsa-miR-5006-3p, hsa-miR-4677-3p, hsa-miR-744-3p, hsa-miR-1202, hsa-miR-4483, hsa-miR-181c-5p, hsa-miR-4520-2-3p, hsa-miR-4711-3p, hsa-miR-585-5p, hsa-miR-1915-5p, hsa-miR-139-5p, hsa-miR-4656, hsa-miR-6820-5p, hsa-miR-6752-3p, hsa-miR-5690, hsa-miR-4668-3p, hsa-miR-8087, hsa-miR-7107-3p, hsa-miR-4713-5p, hsa-miR-30c-5p, hsa-miR-1199-5p, hsa-miR-4745-5p, hsa-miR-520d-5p, hsa-miR-938, hsa-miR-640,
hsa-miR-4437, hsa-miR-519d-3p, hsa-miR-6739-5p, hsa-miR-939-3p, hsa-miR-890, hsa-miR-1291, hsa-miR-4804-5p, hsa-miR-6731-5p, hsa-miR-4767, hsa-miR-4693-5p, hsa-miR-619-3p, hsa-miR-6731-3p, hsa-miR-508-3p, hsa-miR-1289, hsa-miR-548ay-3p, hsa-miR-6753-5p, hsa-miR-9500, hsa-miR-3655, hsa-miR-638, hsa-miR-449b-3p, hsa-miR-4749-3p, hsa-miR-6891-3p, hsa-miR-7150, hsa-miR-5584-3p, hsa-miR-4424,
hsa-miR-3924, hsa-miR-876-5p, hsa-miR-7160-3p, hsa-miR-5704, hsa-miR-3128, hsa-miR-4520-3p, hsa-miR-3912-5p, hsa-miR-3200-5p, hsa-miR-632, hsa-miR-23b-5p, hsa-miR-450a-1-3p, hsa-miR-92a-3p, hsa-miR-520e-3p, hsa-miR-5698, hsa-miR-212-5p, hsa-miR-181b-5p, hsa-miR-106a-5p, hsa-miR-8082, hsa-miR-151a-3p, hsa-miR-6769a-5p, hsa-miR-3663-5p, hsa-miR-3188, hsa-miR-143-5p, hsa-miR-378e, hsa-miR-654-3p,
hsa-miR-4643, hsa-miR-214-5p, hsa-miR-6069, hsa-miR-3127-5p, hsa-miR-612, hsa-miR-512-3p, hsa-miR-146b-3p, hsa-miR-548aq-3p, hsa-miR-98-5p, hsa-miR-3648, hsa-miR-6500-3p, hsa-miR-3151-3p, hsa-miR-4644, hsa-miR-20a-3p, hsa-miR-6837-3p, hsa-miR-6511a-5p, hsa-miR-4473, hsa-miR-3606-5p, hsa-miR-5582-3p, hsa-miR-6833-3p, hsa-miR-4680-5p, hsa-miR-29a-5p, hsa-miR-5681a, hsa-miR-4531, hsa-let-7f-5p,
hsa-miR-6788-3p, hsa-miR-1275, hsa-miR-4652-3p, hsa-miR-548av-3p, hsa-miR-3159, hsa-miR-4999-5p, hsa-miR-873-5p, hsa-miR-4786-5p, hsa-miR-4697-3p, hsa-miR-552-3p, hsa-miR-4288, hsa-miR-708-3p, hsa-miR-3192-3p, hsa-miR-6830-3p, hsa-miR-1264, hsa-miR-4720-3p, hsa-miR-382-5p, hsa-miR-548j-3p, hsa-miR-412-3p, hsa-miR-514b-5p, hsa-miR-4511, hsa-miR-5006-5p, hsa-miR-4695-5p, hsa-miR-7157-3p, hsa-miR-4777-3p,
hsa-miR-4423-3p, hsa-miR-6856-5p, hsa-miR-5000-3p, hsa-miR-548w, hsa-miR-5008-5p, hsa-miR-4465, hsa-miR-30c-2-3p, hsa-miR-124-5p, hsa-miR-3148, hsa-let-7g-5p, hsa-miR-519e-5p, hsa-miR-5581-5p, hsa-miR-21-5p, hsa-miR-6761-3p, hsa-miR-8062, hsa-miR-3613-3p, hsa-miR-374b-3p, hsa-miR-6836-3p, hsa-miR-6130, hsa-miR-203a-3p, hsa-miR-3175, hsa-miR-6879-3p, hsa-miR-548z, hsa-miR-1304-3p, hsa-miR-877-5p,
hsa-miR-6851-3p, hsa-miR-885-3p, hsa-miR-3169, hsa-miR-6771-3p, hsa-miR-500a-3p, hsa-miR-3152-5p, hsa-miR-6849-3p, hsa-miR-615-3p, hsa-miR-629-3p, hsa-miR-574-3p, hsa-miR-4261, hsa-miR-106b-5p, hsa-miR-429, hsa-miR-3145-3p, hsa-miR-6748-3p, hsa-miR-1307-3p, hsa-miR-6506-5p, hsa-miR-1279, hsa-miR-558, hsa-miR-3674, hsa-miR-205-3p, hsa-miR-6765-5p, hsa-miR-6828-3p, hsa-miR-302d-5p, hsa-miR-573,
hsa-miR-22-3p, hsa-miR-6882-3p, hsa-miR-378f, hsa-miR-4669, hsa-miR-3659, hsa-miR-3614-5p, hsa-miR-5693, hsa-miR-6880-3p, hsa-miR-567, hsa-miR-6876-3p, hsa-miR-99a-3p, hsa-miR-2909, hsa-miR-1185-2-3p, hsa-miR-8081, hsa-let-7b-5p, hsa-miR-190b-5p, hsa-miR-7108-5p, hsa-miR-548f-5p, hsa-miR-4529-5p, hsa-miR-4793-5p, hsa-miR-3671, hsa-miR-4452, hsa-miR-1281, hsa-miR-221-5p, hsa-miR-7113-5p,
hsa-miR-6847-3p, hsa-miR-4306, hsa-miR-6737-5p, hsa-miR-4645-3p, hsa-miR-2278, hsa-miR-199b-5p, hsa-miR-4763-3p, hsa-miR-4755-3p, hsa-miR-194-5p, hsa-miR-891a-5p, hsa-miR-122b-3p, hsa-miR-4491, hsa-miR-2116-3p, hsa-miR-513a-5p, hsa-miR-6513-5p, hsa-miR-582-3p, hsa-miR-3138, hsa-miR-128-2-5p, hsa-miR-1261, hsa-miR-216b-5p, hsa-miR-183-5p, hsa-miR-3689b-3p, hsa-miR-4654, hsa-miR-548v, hsa-miR-6884-3p,
hsa-miR-4724-5p, hsa-miR-4707-5p, hsa-miR-1226-5p, hsa-miR-4252, hsa-miR-497-3p, hsa-miR-4685-3p, hsa-miR-1292-3p, hsa-miR-4492, hsa-miR-411-3p, hsa-miR-766-5p, hsa-miR-4487, hsa-miR-432-5p, hsa-miR-8084, hsa-miR-1539, hsa-miR-6861-3p, hsa-miR-30a-3p, hsa-miR-4714-5p, hsa-miR-1288-3p, hsa-miR-6750-3p, hsa-miR-6805-3p, hsa-miR-1248, hsa-miR-3942-3p, hsa-miR-3620-5p, hsa-miR-4764-3p, hsa-miR-1178-5p,
hsa-miR-1253, hsa-miR-1255b-5p, hsa-miR-484, hsa-miR-6868-3p, hsa-miR-3940-5p, hsa-let-7c-3p, hsa-miR-545-5p, hsa-miR-548ae-5p, hsa-miR-620, hsa-miR-5100, hsa-miR-2277-3p, hsa-miR-509-3-5p, hsa-miR-3672, hsa-miR-4255, hsa-miR-4286, hsa-miR-6845-5p, hsa-miR-652-3p, hsa-miR-4692, hsa-miR-513b-5p, hsa-miR-6850-3p, hsa-miR-378b, hsa-miR-142-3p, hsa-miR-590-3p, hsa-miR-5010-5p, hsa-miR-548bb-5p,
hsa-miR-2681-5p, hsa-miR-3938, hsa-miR-4739, hsa-miR-219b-3p, hsa-miR-500b-3p, hsa-miR-92a-1-5p, hsa-miR-454-5p, hsa-miR-372-3p, hsa-miR-4430, hsa-miR-507, hsa-miR-4728-5p, hsa-miR-6516-5p, hsa-miR-224-5p, hsa-miR-5009-5p, hsa-miR-1295b-5p, hsa-miR-4641, hsa-miR-1236-3p, hsa-miR-6878-5p, hsa-miR-5589-5p, hsa-miR-4450, hsa-miR-548ah-3p, hsa-miR-6844, hsa-miR-1238-3p, hsa-miR-5091, hsa-miR-5579-3p,
hsa-miR-500b-5p, hsa-miR-548ar-3p, hsa-miR-3662, hsa-miR-6770-3p, hsa-miR-642b-5p, hsa-miR-3184-5p, hsa-miR-550a-5p, hsa-miR-4640-3p, hsa-miR-874-3p, hsa-miR-331-3p, hsa-miR-8070, hsa-miR-302b-5p, hsa-miR-7151-3p, hsa-miR-8060, hsa-miR-4733-5p, hsa-miR-6839-5p, hsa-miR-4422, hsa-miR-6867-3p, hsa-miR-6866-5p, hsa-miR-6822-5p, hsa-miR-4667-5p, hsa-miR-3926, hsa-miR-708-5p, hsa-miR-4329, hsa-miR-6881-5p,
hsa-miR-615-5p, hsa-miR-3622b-5p, hsa-miR-1321, hsa-miR-616-5p, hsa-miR-4518, hsa-miR-5590-3p, hsa-miR-8066, hsa-miR-503-5p, hsa-miR-6088, hsa-miR-1206, hsa-miR-7703, hsa-miR-6859-5p, hsa-miR-4721, hsa-miR-664b-5p, hsa-miR-134-3p, hsa-miR-6893-3p, hsa-miR-1271-5p, hsa-miR-548a-5p, hsa-miR-515-3p, hsa-miR-6730-5p, hsa-miR-769-3p, hsa-miR-4710, hsa-miR-3147, hsa-miR-548o-5p, hsa-miR-5007-5p,
hsa-miR-6834-5p, hsa-miR-5088-3p, hsa-miR-6765-3p, hsa-miR-891a-3p, hsa-miR-6793-5p, hsa-miR-4705, hsa-miR-181b-3p, hsa-miR-6768-3p, hsa-miR-382-3p, hsa-miR-6754-3p, hsa-miR-4291, hsa-miR-4779, hsa-miR-6812-5p, hsa-miR-936, hsa-miR-548at-3p, hsa-miR-1266-3p, hsa-miR-8074, hsa-miR-202-5p, hsa-miR-3915, hsa-miR-7848-3p, hsa-miR-6842-5p, hsa-miR-548as-3p, hsa-miR-4289, hsa-miR-711, hsa-miR-302c-3p,
hsa-miR-516b-5p, hsa-miR-6786-3p, hsa-miR-211-5p, hsa-miR-7160-5p, hsa-miR-6789-5p, hsa-miR-6774-5p, hsa-miR-5089-3p, hsa-miR-6768-5p, hsa-miR-4313, hsa-miR-548ap-3p, hsa-miR-3664-3p, hsa-miR-328-3p, hsa-miR-7154-3p, hsa-miR-570-5p, hsa-miR-5011-3p, hsa-miR-381-3p, hsa-miR-603, hsa-miR-6739-3p, hsa-miR-371b-3p, hsa-miR-7111-5p, hsa-miR-6832-5p, hsa-miR-564, hsa-miR-585-3p, hsa-miR-6868-5p, hsa-miR-1178-3p,
hsa-miR-337-3p, hsa-miR-7706, hsa-miR-920, hsa-miR-4642, hsa-miR-6719-3p, hsa-miR-7-1-3p, hsa-miR-3681-3p, hsa-miR-6772-3p, hsa-miR-6717-5p, hsa-miR-6785-5p, hsa-miR-7107-5p, hsa-miR-4647, hsa-miR-4773, hsa-miR-6081, hsa-miR-410-3p, hsa-miR-597-5p, hsa-miR-758-3p, hsa-miR-622, hsa-miR-92b-5p, hsa-miR-6867-5p, hsa-miR-6894-5p, hsa-miR-520f-3p, hsa-miR-562, hsa-miR-383-3p, hsa-miR-3686,
hsa-miR-2114-5p, hsa-miR-30d-5p, hsa-miR-5682, hsa-miR-3142, hsa-miR-888-3p, hsa-miR-548aw, hsa-miR-148b-5p, hsa-miR-610, hsa-miR-6740-3p, hsa-miR-3613-5p, hsa-miR-1268b, hsa-miR-3140-3p, hsa-miR-4418, hsa-miR-3922-3p, hsa-miR-3919, hsa-miR-551b-5p, hsa-miR-625-3p, hsa-miR-4749-5p, hsa-miR-150-3p, hsa-miR-302a-5p, hsa-miR-548ar-5p, hsa-miR-7843-5p, hsa-miR-6728-3p, hsa-miR-483-3p, hsa-miR-7106-5p,
hsa-miR-6744-3p, hsa-miR-605-3p, hsa-miR-4735-3p, hsa-miR-4731-5p, hsa-miR-3529-5p, hsa-miR-7159-5p, hsa-miR-373-3p, hsa-miR-1283, hsa-miR-6762-5p, hsa-miR-548e-5p, hsa-miR-7109-3p, hsa-miR-378a-3p, hsa-miR-943, hsa-miR-3660, hsa-miR-203b-3p, hsa-miR-432-3p, hsa-miR-2052, hsa-miR-4280, hsa-miR-154-5p, hsa-miR-600, hsa-miR-34b-5p, hsa-miR-6077, hsa-miR-577, hsa-miR-488-5p, hsa-miR-4742-3p,
hsa-miR-1245a, hsa-miR-30c-1-3p, hsa-miR-7158-5p, hsa-miR-512-5p, hsa-miR-4540, hsa-miR-5589-3p, hsa-miR-4793-3p, hsa-miR-6501-5p, hsa-miR-4301, hsa-miR-4480, hsa-miR-548aa, hsa-miR-4688, hsa-miR-1267, hsa-miR-4282, hsa-miR-3616-5p, hsa-miR-621, hsa-miR-128-1-5p, hsa-miR-6750-5p, hsa-miR-3191-5p, hsa-miR-624-3p, hsa-miR-151b, hsa-miR-3160-3p, hsa-miR-7515, hsa-miR-642a-5p, hsa-miR-576-3p,
hsa-miR-4720-5p, hsa-miR-520g-3p, hsa-miR-409-3p, hsa-miR-3691-5p, hsa-miR-3115, hsa-miR-4513, hsa-miR-548l, hsa-miR-3921, hsa-miR-197-3p, hsa-miR-4431, hsa-miR-6807-5p, hsa-miR-549a-3p, hsa-miR-4694-5p, hsa-miR-4671-3p, hsa-miR-4535, hsa-miR-656-3p, hsa-miR-4723-5p, hsa-let-7a-2-3p, hsa-miR-1260a, hsa-miR-6819-3p, hsa-miR-3609, hsa-miR-1257, hsa-miR-548av-5p, hsa-miR-4482-5p, hsa-miR-6737-3p,
hsa-miR-4321, hsa-miR-302b-3p, hsa-miR-6715b-5p, hsa-miR-3151-5p, hsa-miR-4506, hsa-miR-7702, hsa-miR-7-2-3p, hsa-miR-1180-5p, hsa-miR-326, hsa-miR-4714-3p, hsa-miR-6758-3p, hsa-miR-200c-5p, hsa-miR-3692-3p, hsa-miR-3910, hsa-miR-6823-3p, hsa-miR-330-5p, hsa-miR-7114-5p, hsa-miR-653-3p, hsa-miR-4724-3p, hsa-miR-7110-5p, hsa-miR-301a-3p, hsa-miR-4759, hsa-miR-5702, hsa-miR-4666a-3p, hsa-miR-323a-3p,
hsa-miR-2113, hsa-miR-190a-5p, hsa-miR-342-5p, hsa-miR-4524b-3p, hsa-miR-1277-3p, hsa-miR-582-5p, hsa-miR-4776-3p, hsa-let-7i-5p, hsa-miR-5700, hsa-miR-6794-5p, hsa-miR-5001-3p, hsa-miR-29c-3p, hsa-miR-6838-5p, hsa-miR-3657, hsa-miR-3143, hsa-miR-1537-3p, hsa-miR-218-2-3p, hsa-miR-4784, hsa-miR-4698, hsa-miR-129-2-3p, hsa-miR-539-3p, hsa-miR-6726-5p, hsa-miR-3663-3p, hsa-miR-198, hsa-miR-4304,
hsa-miR-4804-3p, hsa-miR-367-3p, hsa-miR-2682-5p, hsa-miR-5683, hsa-miR-18b-3p, hsa-miR-6798-5p, hsa-miR-2355-3p, hsa-miR-4713-3p, hsa-miR-1290, hsa-miR-494-5p, hsa-miR-548ai, hsa-miR-609, hsa-miR-146a-3p, hsa-miR-122b-5p, hsa-miR-510-3p, hsa-miR-655-5p, hsa-miR-6749-5p, hsa-miR-5010-3p, hsa-miR-6857-5p, hsa-miR-125a-5p, hsa-miR-4743-5p, hsa-miR-320b, hsa-miR-4753-3p, hsa-miR-613, hsa-miR-526a-5p,
hsa-miR-4512, hsa-miR-626, hsa-miR-3675-5p, hsa-miR-6744-5p, hsa-miR-4799-5p, hsa-miR-1258, hsa-miR-135a-5p, hsa-miR-6793-3p, hsa-miR-338-3p, hsa-miR-4270, hsa-miR-95-3p, hsa-miR-548d-3p, hsa-miR-6831-5p, hsa-miR-100-3p, hsa-miR-4695-3p, hsa-miR-6888-5p, hsa-miR-6502-5p, hsa-miR-3139, hsa-miR-1470, hsa-miR-1908-3p, hsa-miR-543, hsa-miR-4777-5p, hsa-miR-4489, hsa-miR-891b, hsa-miR-1238-5p,
hsa-miR-6792-3p, hsa-miR-6738-5p, hsa-miR-3189-5p, hsa-miR-208b-5p, hsa-miR-4715-3p, hsa-miR-4538, hsa-miR-4709-3p, hsa-miR-370-3p, hsa-miR-371a-5p, hsa-miR-6859-3p, hsa-miR-6759-5p, hsa-miR-28-3p, hsa-miR-4722-5p, hsa-miR-519b-5p, hsa-miR-4662a-5p, hsa-miR-7975, hsa-miR-548y, hsa-miR-5692a, hsa-miR-6775-5p, hsa-miR-635, hsa-miR-944, hsa-miR-4740-5p, hsa-miR-5694, hsa-miR-335-5p, hsa-miR-2861,
hsa-miR-301b-5p, hsa-miR-4783-5p, hsa-miR-6740-5p, hsa-miR-5571-5p, hsa-miR-4468, hsa-miR-363-5p, hsa-miR-3650, hsa-miR-1251-3p, hsa-miR-4524b-5p, hsa-miR-6835-5p, hsa-miR-300, hsa-miR-18b-5p, hsa-miR-455-5p, hsa-miR-4765, hsa-miR-4464, hsa-miR-384, hsa-miR-3177-5p, hsa-miR-4275, hsa-miR-4319, hsa-miR-518d-3p, hsa-miR-196a-3p, hsa-miR-6812-3p, hsa-miR-6742-3p, hsa-miR-604, hsa-miR-1298-5p,
hsa-miR-26b-5p, hsa-miR-4725-3p, hsa-miR-29a-3p, hsa-miR-6856-3p, hsa-miR-4501, hsa-miR-4457, hsa-miR-1273h-5p, hsa-miR-4732-3p, hsa-miR-203a-5p, hsa-miR-6508-3p, hsa-miR-96-5p, hsa-miR-587, hsa-miR-4674, hsa-miR-655-3p, hsa-miR-6780b-5p, hsa-miR-4639-3p, hsa-miR-607, hsa-miR-3064-3p, hsa-miR-365a-3p, hsa-miR-3681-5p, hsa-miR-7976, hsa-miR-5591-3p, hsa-miR-520d-3p, hsa-miR-6799-5p, hsa-miR-6507-5p,
hsa-miR-379-3p, hsa-miR-4802-3p, hsa-miR-8057, hsa-miR-1208, hsa-miR-5088-5p, hsa-miR-6720-3p, hsa-miR-6509-3p, hsa-miR-6073, hsa-miR-6510-3p, hsa-miR-1179, hsa-miR-147b-3p, hsa-miR-3616-3p, hsa-miR-4703-5p, hsa-miR-4297, hsa-miR-6086, hsa-miR-548ay-5p, hsa-miR-3667-3p, hsa-let-7a-3p, hsa-miR-208b-3p, hsa-miR-6779-5p, hsa-miR-518d-5p, hsa-miR-6770-5p, hsa-miR-876-3p, hsa-miR-4655-5p, hsa-miR-6827-3p,
hsa-miR-3928-3p, hsa-miR-186-5p, hsa-miR-892c-3p, hsa-miR-6878-3p, hsa-miR-6785-3p, hsa-miR-4318, hsa-miR-139-3p, hsa-miR-224-3p, hsa-miR-627-3p, hsa-miR-8083, hsa-miR-3116, hsa-miR-485-5p, hsa-miR-4772-3p, hsa-miR-4498, hsa-miR-4311, hsa-miR-4458, hsa-miR-33b-5p, hsa-miR-4726-5p, hsa-miR-548x-3p, hsa-miR-3929, hsa-miR-663a, hsa-miR-3160-5p, hsa-miR-4436a, hsa-miR-1247-5p, hsa-miR-509-3p,
hsa-miR-299-5p, hsa-miR-6871-5p, hsa-miR-23b-3p, hsa-miR-4701-3p, hsa-miR-4298, hsa-miR-548m, hsa-miR-340-3p, hsa-miR-6079, hsa-miR-550b-3p, hsa-miR-4766-3p, hsa-miR-6810-5p, hsa-miR-7156-3p, hsa-miR-4697-5p, hsa-let-7e-5p, hsa-miR-548ak, hsa-miR-4666b, hsa-miR-299-3p, hsa-miR-526b-5p, hsa-miR-4774-5p, hsa-miR-3191-3p, hsa-miR-7853-5p, hsa-miR-7162-3p, hsa-miR-933, hsa-miR-5680, hsa-miR-449c-5p,
hsa-miR-4433a-3p, hsa-miR-4802-5p, hsa-miR-4750-3p, hsa-miR-34a-3p, hsa-miR-377-5p, hsa-miR-4477a, hsa-miR-644a, hsa-miR-6798-3p, hsa-miR-4681, hsa-miR-4673, hsa-miR-934, hsa-miR-4659a-5p, hsa-miR-588, hsa-miR-361-5p, hsa-miR-6803-5p, hsa-miR-4639-5p, hsa-miR-449a, hsa-miR-516a-5p, hsa-miR-6757-5p, hsa-miR-378c, hsa-miR-7114-3p, hsa-miR-4747-3p, hsa-miR-4262, hsa-miR-6764-5p, hsa-miR-4441,
hsa-miR-192-5p, hsa-miR-4292, hsa-miR-520c-5p, hsa-miR-3622a-5p, hsa-miR-29c-5p, hsa-miR-1197, hsa-miR-4762-5p, hsa-miR-27a-3p, hsa-miR-3927-5p, hsa-miR-4471, hsa-miR-3975, hsa-miR-4521, hsa-miR-6849-5p, hsa-miR-6729-3p, hsa-miR-4723-3p, hsa-miR-27a-5p, hsa-miR-518f-3p, hsa-miR-363-3p, hsa-miR-4423-5p, hsa-miR-1-3p, hsa-miR-1184, hsa-miR-581, hsa-miR-1199-3p, hsa-miR-4640-5p, hsa-miR-4283,
hsa-miR-6883-3p, hsa-miR-608, hsa-miR-6133, hsa-miR-509-5p, hsa-miR-3189-3p, hsa-miR-4264, hsa-miR-99b-5p, hsa-miR-4803, hsa-miR-297, hsa-miR-1-5p, hsa-miR-135b-3p, hsa-miR-6752-5p, hsa-miR-597-3p, hsa-miR-6825-5p, hsa-miR-208a-5p, hsa-miR-20a-5p, hsa-miR-1247-3p, hsa-miR-6753-3p, hsa-miR-3942-5p, hsa-miR-4717-3p, hsa-miR-4477b, hsa-miR-3126-3p, hsa-miR-4668-5p, hsa-miR-649, hsa-miR-598-5p,
hsa-miR-4778-5p, hsa-miR-4278, hsa-miR-592, hsa-miR-548t-5p, hsa-miR-548au-3p, hsa-miR-2276-5p, hsa-miR-1825, hsa-miR-7153-5p, hsa-miR-6124, hsa-miR-148a-3p, hsa-miR-423-5p, hsa-miR-215-3p, hsa-miR-4509, hsa-miR-664a-3p, hsa-miR-3668, hsa-miR-628-5p, hsa-miR-26b-3p, hsa-miR-942-3p, hsa-miR-764, hsa-miR-3125, hsa-miR-3202, hsa-miR-137-3p, hsa-miR-618, hsa-miR-218-5p, hsa-miR-23a-5p,
hsa-miR-4314, hsa-miR-7845-5p, hsa-miR-6733-3p, hsa-miR-6862-5p, hsa-miR-4295, hsa-miR-7852-3p, hsa-miR-4472, hsa-miR-3685, hsa-miR-7850-5p, hsa-miR-144-3p, hsa-miR-8068, hsa-miR-6874-5p, hsa-miR-5047, hsa-miR-1237-5p, hsa-miR-365a-5p, hsa-miR-4500, hsa-miR-9-5p, hsa-miR-6884-5p, hsa-miR-4495, hsa-miR-8085, hsa-miR-501-5p, hsa-miR-4322, hsa-miR-4328, hsa-miR-4772-5p, hsa-miR-223-3p,
hsa-miR-4791, hsa-miR-6131, hsa-miR-5186, hsa-miR-371a-3p, hsa-miR-4277, hsa-miR-646, hsa-miR-4722-3p, hsa-miR-4687-3p, hsa-miR-556-3p, hsa-miR-4782-3p, hsa-miR-4676-5p, hsa-miR-935, hsa-miR-1276, hsa-miR-513c-5p, hsa-miR-30b-3p, hsa-miR-4478, hsa-miR-497-5p, hsa-miR-6791-5p, hsa-miR-1249-5p, hsa-let-7a-5p, hsa-miR-302c-5p, hsa-miR-1288-5p, hsa-miR-5588-5p, hsa-miR-759, hsa-miR-4317,
hsa-miR-3123, hsa-miR-3914, hsa-miR-6508-5p, hsa-miR-6500-5p, hsa-miR-639, hsa-miR-5196-5p, hsa-miR-19b-3p, hsa-miR-6758-5p, hsa-miR-188-5p, hsa-miR-6853-5p, hsa-miR-3943, hsa-miR-323b-3p, hsa-miR-4426, hsa-miR-6817-3p, hsa-miR-205-5p, hsa-miR-503-3p, hsa-miR-1972, hsa-miR-580-5p, hsa-miR-4760-5p, hsa-miR-4700-3p, hsa-let-7c-5p, hsa-miR-4455, hsa-miR-3182, hsa-miR-1304-5p, hsa-miR-6076,
hsa-miR-6132

microRNA set: Pathways in cancer
